DNA-directed RNA polymerase complex (GO:0000428)
Danio rerio, FishEnrichr library GO Cellular Component 2018

Set type: genes annotated to a Gene Ontology cellular component

Genes (15):
polr2eb, polr2i, polr2g, polrmt, polr2j, polr2c, polr1h, polr3h, polr2ea, polr1f, polr2f, polr1d, polr3k, polr1c, polr2l
